microRNA set: P04379 Beta3 adrenergic receptor signaling pathway
Species: Rattus norvegicus
Database: miEAA, miRWalk Pathways mature

microRNAs (3):
rno-miR-128-3p, rno-miR-146a-5p, rno-miR-290
